Organism: Homo sapiens
Source: Harmonizome dataset CTD Gene-Disease Associations
Set type: disease
Association: gene-disease associations by manual literature curation
Measurement: association by literature curation

Genes (2935):
CNR2 ARG1 EIF2AK4 POMC IFNG BAX IL4 CASP3 DDIT3 HSPA5 IL6 BCL2 IL2 NQO1 IL1B IL10 FOS TNF CAT NOS2 CYP1A1 TP53 NFE2L2 GSR PCNA
PTGS2 SOD1 CYP1A2 CDKN1A HSP90AA1 EGR1 MT2A CASP9 HMOX1 JUN CYP2E1 CCND1 GSTM1 MAPK8 TF RELA CYP1B1 FAS NFKB1 HSPA1A MAPK1 BCL2L1 HSPA8 CXCR4 BAD
MAPK3 PRDX2 BHMT SPP1 IGFBP3 MAPK9 HSPD1 CXCL8 GSTA2 EGFR GCLM ACHE CREM FN1 NGF CCN2 IFRD1 ALB PPARG GPX1 NFKBIA TGFB1 AR CHAC1 ACTB
ID2 GPT MDM2 GSTP1 HSPA9 ICAM1 VEGFA ABCB1 GLUL NR3C1 SOD2 TXNRD1 ESR1 DNMT1 ATF3 APP SLC1A2 JUNB SERPINE1 HSP90B1 AKT1 CREB1 PRDX6 CRYAB ATF4
AHR PDIA3 C3 IGF1 CTH CD14 TKT SLC2A2 CTSD SQSTM1 TAC1 PDIA4 NOS3 RGS2 CA2 CDC20 GPX2 PKLR MARCKS LTF EEF1G APOB GAP43 HSPA4 FABP5
GCLC HSF1 IL1RN GAPDH CYP3A4 GDF15 IL1A TGFB2 CDK1 MYC EIF4EBP1 CCR2 CCL2 XDH CLU SNCA ENO1 NR1D2 FABP7 CEBPB TRIB3 CXCL2 GSS IGFBP1 MAPT
TIMP1 MBP DUSP1 PRLR TH SPTBN1 GADD45A ALAD KLF2 MMP2 IL1R1 CXCL10 LY96 SLC1A3 PIK3R1 CASP8 CFB MAP2 GSTA4 RBPMS CALR NR4A1 NR1I3 FYN MT1A
TNFAIP3 LDHA PKM IL12B APAF1 PIGA MAPK14 IRS2 PRKCA CALM1 GSTT1 HIF1A EEF1A1 DUSP6 CCNG1 BDNF STAT3 PRDX1 SLC7A11 MT3 ACSL1 IER3 KRT8 SRXN1 CCNB2
TOP2A CYP7B1 G6PD CLIC4 ABCC3 GPX3 GHR GJA1 ANGPT1 CYP2B6 GSK3B EHHADH TNFSF9 CD69 HNF4A AKR7A3 SLC25A33 PARP1 PCK1 APOA4 TTR CITED2 NR1H3 ODC1 CTSB
LCN2 OSGIN1 HGF BTG2 HMGCS1 GSTM3 GPD2 ACADM ENO3 PMAIP1 MMP9 HSPB1 ECI1 FABP4 CHST6 COX6A2 CYP7A1 CCNB1 BID RND3 CP CCNA2 GFAP GADD45G CHAT
HMGCR CD74 DRD2 EPHX1 PSMC6 NFKB2 HBEGF TUBB KDR STIP1 FBXO32 HSPH1 BCL6 FADS1 ARC S100A8 TNFRSF1A PTGES3 PIK3R3 DNMT3B HAL ADM GPNMB HSPA2 MKI67
GPAT3 ASPA NR1I2 ACO1 CCL5 PFKL CLDN1 TXN MPO CD36 SULT1A1 BAG3 MAP2K6 ANXA1 JAK1 MGST1 DNAJB4 CYP51A1 CTNNB1 CSRP2 IFIT2 CXCL1 ATP5F1B VIM GLO1
AK2 PDE4DIP BACH1 SLC2A4 FASLG DRD1 HRAS BEX2 VLDLR ACSL5 SOCS3 BIRC5 CYP27A1 IER2 CLN8 TENM3 NEFL SGK1 ALDH1A1 NEFH CKB XBP1 CCND2 PSMA2 HMGB2
FOXO1 IL2RA MGMT ATF2 ALDOA FASN LPL GSTA1 BMAL1 NFIX ARG2 KCNB1 NRP1 UBE2C SLC10A1 POR NHERF1 NAP1L1 SCARB1 DDIT4 S1PR1 IGF1R AURKA TIMP2 CCNE1
HSP90AB1 HSPA1L HMOX2 CYP17A1 PGK1 PHLDA1 GALK1 INSR CDKN1C RAI14 DDAH1 AURKB TK1 DGAT1 BIK SPC25 CYCS OAT ANPEP ALCAM GSTM4 DNAJC3 CDK2 EGR2 ADORA1
SLC3A2 IGFBP5 RORA NOS1 LOX CEBPA SPARC PPP3CA CCNA1 CREBBP RAF1 EEF1A2 SPRY4 CFD SFN CEBPD HSD11B1 MAP4 P2RX4 GSTM2 EDN1 LITAF OGG1 ATP5PD STX3
ABCC1 DGAT2 CXCL3 STK40 PENK RAD51 PRKCB STMN1 CRP ASS1 DIO1 NME1 RARA SDS CD4 UHRF1 ID3 RAC1 IFNB1 ADAMTS1 DUSP8 PDIA6 CD9 AGT CYP19A1
SPSB1 SLC25A5 ATF6 IL18 PLAT PON1 IL5 IL11 ASNS HSD17B6 MT1H PSMC3 RRM2 NRP2 IL1R2 TXNIP CCND3 MRAS GRB14 ACOX1 GSTO1 P4HB CASP7 IDH1 TFRC
HSF2 MCL1 CAMK2A ERN1 NCF2 PPP1R15A GUSB CSF1 SREBF1 PTP4A1 HSPA1B SLC7A5 MAOA NDRG1 KRT19 TPI1 FADD PTPN6 SLC25A25 SELENOW CDKN2B CSRP3 MGLL NUPR1 KIF20A
SLC11A2 ABCG2 JUP DNAJB6 HSD17B10 IER5 CDKN3 ANXA3 TNC KIFC1 TUBA4A CDH1 IGFBP2 PLK2 PODXL FADS2 VCAM1 ACAA1 LHB MT1G PSMA1 KLF4 UGT1A6 EPHA2 ITGB5
SFRP2 TFDP1 CD44 UCP2 NOX4 DFFA DNAJB9 FABP2 FOXA2 APCS CCL3 MCM2 DHCR7 SERPINA3 NDC80 UGT2B17 YBX1 CBX4 SLC40A1 REV1 CAPZB ACADL KDM4B TNFRSF10B AKR1C1
EEF2 A2M GAMT HSD17B7 DUSP10 NFIA IDI1 TNFRSF12A RHOB INHBA TPX2 NRG1 DLGAP5 MXD1 GMNN IFNGR1 TAGLN ALAS1 CCNE2 CASP4 ARHGAP26 ABCC4 AQP3 NR4A2 TXN2
SLPI GSTK1 SORD XPA AQP8 TUBB4B DAD1 ABAT PF4 RRAD MCM10 NFATC4 CSRNP1 PRDM2 PPIA UBD DBP MDH1 IRF1 TJP1 IFIT3 CYP2C9 MTOR ABCA1 BIRC3
PRNP S100A9 MIF ARL4C OSBPL1A NRN1 TSPAN7 BLVRB PGR NEK2 NDRG2 RNF2 CCL20 CANX PTX3 TAP1 GABRD NES MACF1 SPINK1 RPSA DECR2 TGFBR2 MAFF BNIP3
NFKBIZ ATP5F1A CYP4A11 GLS MAP2K1 GRIN1 DLL1 NGEF RBP4 DHRS3 ACOT1 GNMT ACAT2 F5 GSPT1 ITGB1 PBK ERRFI1 MET ANXA2 EPHX2 BBC3 VWF SSR3 CFL1
UBE2D2 ARRDC2 CRY1 APOA1 KRT18 ARNT EIF2A PSMD4 PKP2 SAA2 TLR4 RELB STAT1 GADD45B SIAH2 RPS6KA2 AZGP1 EFNB1 BCL2L11 MAP2K2 BNIP3L CYP3A5 KLF5 EVI2A AFF4
FBXO30 SVIL SET HPCAL1 PPP3R1 SERTAD1 NFATC3 IRS1 TAT CCK UGDH MME LRP8 CLIC1 PLAAT3 CDKN1B PPBP RANBP1 DLC1 CD55 TMPO TPM3 GJB2 ALDOC XIAP
NR4A3 SLC20A1 PSMB6 HDAC5 NF1 ST13 SOAT1 GDNF COL3A1 EDNRB INSIG1 GSTT2 LDHB HNRNPK SESN2 ME1 BAK1 PRKAR2B PDHB SYNE1 ACADS MASP1 NFIC PHGDH GJB1
NUSAP1 SERPINH1 DNMT3A EYA3 SEMA3E ECH1 CDK4 S100B IL6R RPS6KA5 ABCC2 TLR6 PABPC1 GM2A HAO2 NCF1 UCHL1 TNFSF10 MSH2 IKBKB AGXT OPTN NID1 ALDH1L1 FLNB
HIGD1A DNAJA2 BCL10 F3 RAPGEF5 ENO2 MCM5 PTGES RRAS2 PLAUR MYH7 WFDC2 PSMA5 BSG ATP1B3 STAT2 PDE4D ZP3 PHB1 SP1 LCP1 SLC22A5 TRAF6 CNN3 VTN
UNG KLF9 ACLY ATP1A1 THRSP GCK CPT1A PDK2 PLS3 ATP6V1A RPL36 DDX10 REG3G PRL GSTA5 EPAS1 ACOX2 MYLIP PEX11A VCP FOXA1 SOX2 LAMA3 NTRK2 FGB
RACK1 CALD1 ASPH ZBTB16 FMO2 BTG1 GAD1 DENND2B MT1M MMP3 ORM1 CYP2D6 SELENOP FOSL1 IGFALS KRT1 P2RY2 RPS19 SCD COL1A2 CHRM2 OCLN NQO2 P4HA1 IDH3A
LSS ALDH2 PRKCD GTSE1 LAMP2 TOB1 COQ8A MSMO1 GABRG2 MCM6 LARGE1 GNB1 SRM PLAU EIF2S1 EIF2AK3 GGT1 UGT1A1 HSPE1 MAP1LC3B PSMB8 CLK1 MT1E CD63 MYH10
ELOVL5 H1-5 ASGR2 SLC30A7 ERMP1 ZIC1 SLC6A9 CES3 NUCB2 TSC22D1 CYB5A F2R SLC2A3 PSMB4 CIDEA EFNB2 MTTP SAA1 AQP1 SLC16A1 MAX NDUFS2 CKS1B HMGCS2 CASP12
ACADVL FOSB SLC39A8 PGD PPARA SCD5 MAP2K4 ADH1A TFPI2 INHBB NFATC2 SOD3 ART3 ABI1 HDLBP PEG3 HSD3B7 P2RY6 FDFT1 SULT2A1 NR1H4 ITGA2 MFGE8 TACC3 SLC25A20
PTMA CD47 NCAM1 HOMER1 NUCLEOLIN NEDD4L MAP2K3 SERPINE2 SLC1A4 PDK4 PPAN HCRT MR1 KCNAB1 KLF6 CCL7 ALDH3A2 AMPD3 MAFG ARRDC3 GSTA3 G6PC1 RPL6 ACACB LRP1
CDCA8 H4C8 CEBPG CENPE ACOT2 ARL5B CSDE1 LIFR SATB1 LEP FSHB JUND PHLDA2 LIG1 PGAM1 HMGA1 TRA2B SACK1D BNIP2 SEMA3B ADIPOR2 MAT2A GPD1 TRIB1 SHC1
CDKN2A CDCA3 UPP1 DECR1 EPHA4 POLR3K SEC24D FCGRT PGAM2 DMGDH FGFBP1 FGF1 ATP2A2 CISH VNN1 CDO1 ETS2 ALDH1A2 LPIN1 CD40 CYP11A1 H2AX PTEN CDC25C VCL
C1QB CASP6 PRKCE SLC1A5 MTARC1 ABTB2 KLHL21 AIFM2 ARHGAP5 SYP ZEB1 CYP4B1 MEF2C CKM TBX3 SLC2A5 TGIF1 APOE ZWINT ETS1 RACGAP1 ACSL3 ARPP19 CD81 ITIH2
ZFAND5 ABCF2 PTPRN DEFB1 CHST1 PTK2 TMEM214 SCGB3A1 LCAT CYBA CYBB AGER ATRX PSMD8 ZFAND2A ALDH6A1 RFC2 STBD1 SLC20A2 KLF13 CYP3A7 BCHE JAK2 ANXA5 CTSK
ACP5 GATA4 FKBP4 ACACA MAD2L1 EIF5 TGM2 TLR2 NEUROD1 CYP2J2 EIF3C ABCA5 TSHZ1 PMVK MLLT11 FAM107A SESN1 CHST12 PFDN2 AQP9 NCOR1 SOX4 HDC PROC ID1
GNB2 PLEC DAP3 CPEB4 S100A13 SLC27A5 GPR137B PPARGC1A TARS1 CRYM RHOBTB1 PAK3 HSPB8 GPAM ANGPTL4 COL1A1 CCN1 ITGAM KIF2C GAL WEE1 LIPC SHANK2 PDPN RANGAP1
HHIP FNDC3B MAG RAB3D LMNB1 TFAM GRIA1 NTS TNNI1 TXNDC11 EMP1 PCK2 AADAT EEF1D PPP1R3B DNAJA4 MBD1 HJURP XRCC1 UCP1 OPRM1 PPP3CB TIMM10B DDX21 SPC24
PLA2G12A RAD54L HSD17B2 ACADSB SLC7A8 MT1X C1S WWTR1 AKT2 RPS10 CAPN2 SLC18A2 SBF1 PTHLH CYP8B1 HOXB4 CBS IL20RA ARHGAP21 AMOT BSCL2 RPA1 KRT15 NOP56 ETV4
DDT PTPRG ABL1 SKP2 CDC25A FOSL2 DUSP5 EZR HAVCR1 PTK2B VAV3 C8B H4C3 TCF3 DPYSL3 UBE2B CCT6A LMO7 ARHGEF7 SRSF3 RSRP1 PELI1 COL4A1 ACTA2 MMP13
BTG4 ESR2 INMT PLOD3 PFN2 SLC13A2 DFFB LRRFIP1 TFF1 HP FGFR3 SLC30A1 AGTR1 HADH IL12A ERBB2 E2F1 EGF FBP2 HDAC4 CAVIN3 RIOK3 CACYBP GNRH1 CDC42
MCM4 PMP22 SCNN1A PSAT1 PRKAA1 CX3CL1 NPM1 MT-CO1 LEPR G3BP2 EIF2AK1 TRHDE SEC61A1 BIN1 ALDH18A1 EIF4G2 DICER1 FCGR2A MSX1 GDF10 RPS3 RPS2 ALDH3A1 HSD17B4 MAP3K5
PLD1 CXCL9 FABP3 PPIB DSP DSC2 NASP AGRN AGO2 FADS3 MEF2A RAB14 PTPRK CYP2F1 PRKCG HSPB6 PPP2CB CADM1 PTH1R APPL1 ADRA1B CCN3 KANK2 AFMID CRIP2
PKN1 PER3 CARS1 TUBGCP3 GCNT2 GSK3A GPT2 CMBL DHCR24 DDC SERPINB2 ABCG5 CSF2 DUSP2 CALM2 IFI30 NFKBIE PBX1 PLK1 ETFB TM4SF1 LAPTM5 CCNG2 SERPINA1 AKR1C3
CDC25B DKC1 DLAT IFNA1 SAP30 SORBS1 CD247 HNMT CXADR RFC5 DDB2 MATN3 CSAD DMBT1 ETV5 SLC39A10 SLC44A2 SLC30A6 MBL2 LIPG TXNRD3 CCNL1 MYH9 ENC1 AIFM1
S100A4 YWHAQ IL1RAP CCT5 LAMB1 ANKRD12 CCL1 CS BMPR2 SMAD2 SLC6A4 TSHB ENPP2 LIF BHLHE40 ELOVL6 KYAT1 ENDOG MT1F SHMT1 HYOU1 PRODH SEC61B PDLIM1 PGRMC1
VDAC2 KIFC2 FRAT1 SGMS2 MYL3 SIK2 EID3 YME1L1 ERCC1 G0S2 TSC22D3 PLIN2 IL13 CEL CD8A TES LAMC1 BDH1 LOXL1 PTPRD TNFRSF1B PAK1 SORL1 ZBTB20 BLM
PDGFRA MGP PSMD1 C9 TXNRD2 SYNM BAMBI GFRA1 CRYZ IRF9 PSME1 SETD4 MNT LPAR6 MS4A6A OPN3 LGALS1 NAMPT MB IHH MAFK SLC27A1 PNRC1 SSTR2 SULT1B1
USP18 CDCA5 AS3MT RRM2B CROT IVNS1ABP TUBB2B FDPS GRIN2A RPS6KA1 PSMC2 SYT5 EXOC4 CACNB2 MFAP5 PEX14 NRAP NARF S1PR5 ECI2 KRT6A CDH16 TRPV1 ADRB2 ZFP36
GOT1 IGFBP7 CTSH SLC7A2 COMT DNAJB1 GRIN2B PTTG1 TRAF2 LAMB3 APOC1 GRB10 ACKR3 CAPG NTRK1 USP2 USP36 GMPR CD27 MTPN LDLR GNB4 EPHB4 NT5C2 RAB3C
GAS2L1 ABCA3 CHDH TXNDC5 CEP68 PTPRM TIMM10 TRIP10 TLR3 ARRB2 NPR3 NR2F1 FLT1 SHCBP1 SLC16A6 PSMC4 AKR1D1 GRB2 EEF2K PROCR HSD17B3 ISG20 CPS1 SYT4 CDC42EP5
CTSL NANOS1 CABYR RPL30 BMP4 TPM1 ACTG2 PRIM1 XPC SHH KYNU TCP1 TNFRSF19 PGF PAM NCOA3 KRT5 CRABP2 BAG1 SQLE PSMA4 PTPRF MAL HNF1A HTR3A
SERPING1 DHFR DHRS4 CD22 EPHB3 COQ7 KRT80 AK5 TEAD1 TEAD4 FGFR1OP2 OLFML1 TNXB PREPL USO1 ELL3 FEM1C CYP2U1 ELMO1 UGT2B28 RGS20 THRB PTCH1 LPAR1 PSMB9
PVR CAMK2B RSAD2 PRSS23 ADH4 PTGER2 PPARGC1B PDGFA GEM LCK CSNK2A1 TALDO1 GNAI1 S100P INSIG2 PSMD2 TSPAN13 WDR6 PURB STEAP3 GDE1 VAMP4 ASB13 RAB15 P2RX5
GPCPD1 FKBP3 PPARD CES2 SELP CFH SLC39A14 IL7R HTRA1 FGFR4 CDK6 RPS6 RND1 CYP2C19 NOL3 TRIP13 ADCY3 XIST FNIP1 RPLP2 FKBP14 MRPL18 SSR2 EEA1 GNA11
SLC25A23 TPH1 HRG MAGED1 UBR4 SLC30A5 RAB10 TM6SF1 UGT2A3 DEPDC1 HBP1 KIF1B TFPI VPS26B RHBDD1 PIK3R4 TRIM10 LINC00261 F2RL1 TPM4 LTB MTARC2 MMP19 TOR1B ACIN1
RYBP TCOF1 MIR22HG STT3A ZHX2 MPZL2 CCNO ERC2 SLC35B1 SBNO1 PLIN4 CREB3L3 SAA4 GPHN FGF2 GABRA1 SOCS1 CHRNA4 PLOD2 RNASE4 COL6A3 RASD1 MAOB TIMP3 SMARCC1
MAP3K8 ATF5 FABP6 RPS13 AMPH ALDOB NFIB ATOSA GNG7 BAG4 SLC43A1 HYAL1 TMEM176A SAMD9L CPEB3 MEIS1 INPP4B GFOD1 SEC23B DEPTOR SIVA1 SLC48A1 SMAD3 YWHAE KRT10
CYB5R3 RHOA THBS1 PCSK2 RB1 MT1L PYGL FGF21 ADCY2 SSRP1 CHCHD6 ITGB4 IL15 PFDN5 APEX1 TMEM176B SYT12 TSPAN5 HAGH PTGES2 CYP2C18 NDC1 HEMGN C5AR1 SNTG2
LGALS4 SLC39A7 HOMER2 RFWD3 ECD CROCC GATD3 H4C12 DUT CIRBP MYH6 HSPA4L LAMC2 CHUK SDHA HTRA3 PSMD14 PRTN3 KLC1 FEN1 TOB2 CD302 IL32 JCHAIN MATK
ROBO1 FNTA MFSD2A MORF4L2 SYVN1 GLI3 NDUFV1 SCHIP1 PALMD CIT FTH1 POU5F1 KEAP1 SLC6A3 SLC17A1 ATP5PF ALDH8A1 CIDEB RAB27A TMTC2 TBX1 MTHFD2 RGS17 MGST3 SLC27A2
PBX2 NT5E GABPA CD40LG CLDN4 ACTA1 CYP2C8 PCYT2 CFLAR CRH KLHL11 NREP SLC29A1 RAD51AP1 PER1 LBP ASPM FOLR1 NRF1 GATA6 IGF2 PDZD11 STK32A DPT PTPN22
DLG4 GRIK2 GMPPB TACC2 PLXDC2 RLIM ZFPM1 ETF1 PRC1 WDR26 AOX1 JDP2 ISG15 MAF SLC12A6 SNAI1 LTA FBN1 AFP ABCB6 BMPER TMED5 KPNA4 EVL ADCY9
CHCHD10 PCYT1A EIF4EBP2 UPF3B CRYAA BMP5 ANKRD11 SLC3A1 MEF2D COQ10B CLDN11 PIM3 F10 RGN GLRX KIF11 FCGR2B MSH6 RRM1 UBC HMMR NEFM TCF4 ACTG1 IFIT1
NDUFS8 RPS5 PSMD11 HDGF CSF2RA COX8BP NFE2L3 KIF5B SEC62 CDV3 RGS19 MATN2 PELO EHD1 CHAMP1 AGL LY6D CPT2 TUBB3 TNNT2 CCR5 MYL9 MED26 NLRC5 DRP2
TMEM41A PGLYRP2 CTSC ANXA4 UGCG TGOLN2 PMS1 TNFRSF8 MPST IL12RB1 PIMREG CHN2 NUP88 TRPM4 SYNGR1 MSI2 RTKN PRKCZ CNR1 AREG MAP3K1 RAD50 HERPUD1 PLCB1 SRF
AADAC CKAP4 HDAC6 SLIT3 SPAG9 PPP1R2 TUFT1 NEU1 TENT5A RAD18 CTSE EXT1 CTBP2 MAP3K12 KIF4A CDC14B CENPM PRPS1 MYO1E LGALS7 PPP1R1A HGD PCLAF CPNE8 NCALD
ACOT4 AASS SELENOM HSPA6 BDKRB2 NTF3 SELENBP1 RXRG CES1 VAMP7 AKR1B1 EPB41L2 SPATA17 TUBA1A VEGFC ZDHHC4 MED18 CYS1 SGSH EEF1AKMT2 NUCKS1 BTF3 RPL32 SERPINB8 FANCC
CTNND1 MMP11 GTPBP2 NDUFA5 KCNJ6 KLF12 STXBP1 PRKCQ BMI1 MAPK7 IFI6 DYNC1H1 CXCL16 PEA15 IGFBP4 ACAA2 SLC22A7 CPT1B ERBB3 ABCG1 SERPINC1 EP300 PLPP3 GNAO1 PAX8
ANTXR1 CSTA RUNX1T1 TRIM24 RAB8B TRAF3 ATP5MC3 NEXN COX7B HEBP2 C6 PNPLA8 YAP1 YBX3 POLD4 GALM KRT23 AACS TGFBI ABCB11 NR1D1 THBD CKS2 IL17A SOCS2
GATA3 SORBS2 RABGGTB VSNL1 HNRNPAB UBQLN1 CUX1 COCH SDHB TARDBP MYL1 TAF1D WDR90 KITLG PIGR COX6B1 PSME4 NUP58 C2 CYP39A1 NEK6 ITPR2 RBMS1 KBTBD8 SIGIRR
LAIR2 DYRK1B MIR141 CAV1 ACKR2 TMEM74 NVL RAB37 SCRN2 TGFBR1 PTH SIGMAR1 MYLK NFIL3 PER2 FKBP1B UBE2L3 IL6ST TPMT GMFB NDUFA7 ADAMTS5 MCM3 SARDH PSMA6
IFITM2 RRBP1 VDAC1 MEST MYD88 LMAN1 OAF DDX3X PDK1 CD28 DLX2 SLC4A2 GNA12 PDCD4 EXOSC2 TFDP2 PYGB CD38 SLC38A4 MARCKSL1 CYLD DUSP14 NRTN CDKN2C ACTR3
CYP2A6 UPK1B CD226 ADAT1 DPP4 DCN TLCD5 ASAP2 RPP21 ATP9B NR3C2 CISD2 C21orf91 HOXD8 PSENEN TAB3 DHDH LENG8 NEURL2 NCLN SLC25A37 APOM CDK5R1 UBE2N ORC1
PSMB7 SH3KBP1 PDGFC UBE2D3 APOH CAVIN2 MAPK12 CSE1L MTHFD1L RET NUDT7 LIMA1 FGL1 ENPP3 CLIP1 SMARCA2 RPS8 ELOVL3 RABGAP1L ACO2 DNAJA1 CXCL12 PIK3CA PIM1 CNTF
TMEM37 NRCAM CDH17 HEPH TJP2 SDCBP GULOP CACNA1A HES6 RPS15 PPP1CB PNPLA3 DKK3 APRT ARRB1 EI24 CRELD2 HACL1 PLCE1 TRIB2 OXCT1 PCOLCE IQGAP1 RCAN2 CD86
CASP1 FGG TAFA5 NEUROG3 USP14 SLC11A1 SAPCD2 PPAT RGCC FRZB FBXO33 RORC PMCH PPT2 H2AC4 KLF15 MEOX2 NCAPD2 ALDH9A1 GBP1 ALKBH3 TEKT1 ATL3 SLC25A44 NFE2L1
CPNE4 SPARCL1 DRC8 SLC68A1 CYP26A1 CXCL5 TGFB3 TRAF4 NDUFV2 F2 RPL27A CDKN2D CAMKK2 PLA2G6 HNRNPA1 CBX5 ARNT2 HDAC3 PRF1 SLC16A10 STK17B PLCB4 MYO5A GART CCPG1
OPRK1 TYMS CYP24A1 S100A6 FUT8 MAP2K5 MVK GZMA UNC5B SERPINA6 RASGRP1 TM7SF2 PMEPA1 AK3 RHOU SLC10A2 GYS2 BMP1 ETFA COL8A1 RUNX3 IFI44 DDX17 SNIP1 HDAC1
ALYREF PDE4B CPN2 TESK2 RAPGEF1 FOXRED1 HAGHL NEUROG1 PABPC1L B3GALT1 SLC25A17 TBC1D24 TNFRSF25 GNA13 MPG RPS3A RDX GSN SERBP1 ITGA3 ACSS2 H6PD MXI1 RPA2 ABHD4
SLC7A7 TWIST1 DHRS2 STEAP4 MDM4 CLDN7 ITPR3 RXRA RIPK1 FCER1G DRD3 SLC15A1 ERBB4 NAT8 NOTCH2 GCHFR KRT14 FZD7 CCL4 SOX18 SRSF5 ATP2B4 NPC1 GLIPR1 CSNK1D
BTF3L4 NAT1 GCNA F2RL2 WDR75 MZF1 FOXB1 PRRT1 ATP6V1E1 EDA2R PALS1 ARF4 RAB22A KLHL4 CEP63 MEX3C BASP1 NPY1R CCNC EIF1 IFITM3 ACSL6 CDCA7 B2M CHPT1
ARHGDIB ITPR1 FGA NR1H2 ACTN1 STOM PDHA1 ALDH5A1 SERINC3 FLCN KIF22 IVD LIPA IDE ATP5MC1 GPC1 LMNA SRC THRA DIO2 SLC22A1 CTDSP2 TMOD2 COX5B GLRA3
SNX27 LSP1 KCNQ1 C4B EMP3 H19 FZD2 INCENP CHAF1A NDFIP1 NCKAP1L REG4 CAPN5 ERGIC3 LRRC20 GLDC RABIF EXTL1 SLC13A3 NUDT21 ZFAND3 PFDN4 AKR1C4 ASPNAT SRGN
SEMA4B EDF1 KDM7A GAL3ST1 LYSMD3 FAM53B PIN4 RIOK1 BTAF1 ANXA10 CCL11 CDH2 GPX4 CBR1 SLC23A2 PRDX5 EIF4G1 BOK COL12A1 AMACR RAMP2 MSN RETSAT CHORDC1 GDA
SLC25A10 FMO1 MMP14 CALM3 COX5A ITGB2 GCH1 H2AZ1 SERPIND1 CAST TP53INP1 CEP55 WSB1 CNN1 SLCO2A1 FOXQ1 GBE1 CYB5R2 AKIRIN1 CYP4A22 SAMD8 ZHX3 TESK1 MYOZ2 CCHCR1
FKBPL ADAM2 TBC1D16 PRPF3 SKP1 EIF3M NUDT16L1 MMP1 PTPN9 RASSF6 FKBP7 EPOR FLNA HDAC2 PRKACA RAMP1 IVL GOT2 NPC2 PHYH ENPP1 EIF4A1 LY6E FKBP5 GABBR2
SMC4 TPD52 PSMB2 ROCK2 TXNL1 SLC4A4 RFC4 TDO2 SAA3P MX2 PROM2 NEIL2 TBPL1 DDX52 KRCC1 SORCS2 VAPA HECW2 NUDCD1 ZBTB2 ADCYAP1R1 TNFRSF18 CUL2 ALPI ANAPC4
F13B C8G ZC3H6 FOXO3 TP53INP2 MYCT1 NPRL3 FAU UNKL LHPP CD24 ZHX1 AK1 GRM1 CCSER2 WBP1L YWHAB CDH11 OLFML3 CIDEC PAFAH1B1 ITIH3 SLC37A4 PRMT1 NSDHL
ITGB6 FUS KIF15 TNFAIP8 SORT1 GINS2 DRD4 ATP1A2 SLC5A1 PTGIS MELK GAD2 H1-0 POLD1 XRCC3 PLSCR1 TNFAIP2 PA2G4 HDAC10 PRSS1 ZNF652 NPPA CBFA2T3 OASL SLC60A1
HERC1 CRHR1 RARB SLFN5 RAC3 CA3 SERPINA12 NPNT RABEP1 BTG3 MTUS1 NFATC1 CD59 HKDC1 CCL27 CSNK1A1 RASIP1 PLK4 GCC1 CA14 QTRT1 INPP4A UBAC1 AHI1 GABPB2
NRBF2 CDC16 EARS2 SART3 PACSIN3 IL13RA1 TNS1 DLD PSMB3 FAT1 AHCY BARD1 SPINK13 FBLN1 PIK3CD PCSK9 TFAP4 CKAP2 VIPR2 NOLC1 CCDC9B LUM TMEM97 CLDN3 NSUN2
PDGFRB RRP12 ABHD14A CASP2 GOLGA3 SLC25A18 CDC42BPB RDH5 STMN3 CLDN15 SCFD1 DDX27 RDH12 TUBB1 RCHY1 IL15RA PRSS16 DYM DAGLB MPV17 CREB3 PELI2 USP47 NOX1 SDF2L1
TRAF1 SNAI2 IGF2R ROCK1 NUF2 FBXO5 HADHB CSRP1 ANLN PSMB1 HPX UBE2I MTR PC PEBP1 MX1 POU4F2 RABGEF1 HOXB9 EFNA4 INPPL1 HOXA13 TAGLN3 PRKD2 ACVR2A
RAB2A TNFSF11 TMT1B TRIM36 DNMBP GPX8 CDK20 ATP2C1 DHTKD1 ANKRD46 PRELP USP25 ARL8B FKBP2 BTBD2 UPF1 TM9SF2 MMACHC HACD2 TSC2 STAR CYP26B1 GNAI2 PLTP SMOX
NCAPG HMGA2 OSMR UBE2T FMO5 EBP ALDH1B1 GRIN2C POSTN TUBB2A C1QA SERPINF1 BACE1 NCAPD3 BET1 TMED4 CGN SLC35G1 SCG3 PGPEP1 HSD11B2 ERP27 LONP2 FBXO3 RUNDC3B
STAM2 NDUFS7 ANKRD28 PPM1H ATG3 SUMO3 LHX8 FBXL5 DR1 COX11 UBE2M NAAA YIPF5 MDC1 SMPDL3B SLC25A4 PTPN11 HTATIP2 STAT6 PAPSS2 PLK3 SLC6A6 MVP PAH UCP3
S100G HIPK2 SLC22A4 APOA2 ID4 PPP2CA OTUB2 PITPNB UNC45B LRRC8C LIAS GATAD2A SPG7 ZBTB1 NRG4 SNX6 SERTAD4 HIVEP3 OSR1 CHIC2 ACTC1 ARHGAP45 NRBP2 MYRIP EYA2
SDAD1 CELA1 SENP6 TNNI3 SEPTIN8 FIGN MTMR7 RUNX1 PRR11 SETX BCL3 MARK3 RELN MRPL16 SSR4 HNRNPM KLF1 ALAS2 MGST2 NR2F2 CLCN7 SMURF1 SHISA5 CORO1B CD1D
BYSL SEPTIN6 ENPP5 NAV1 RASAL2 ATP5PB GPR88 SERPINA7 STX12 ST6GALNAC4 PMP2 MAPK10 IL24 NR5A2 ALDH1A3 TNFRSF9 CFHR2 AMY2B THY1 PML GLUD1 IFT140 CRAT FABP1 NPPB
ARHGEF26 BCAM HK1 APLNR CD84 SCP2 CRTAP WDR3 S100A11 HIP1 ATXN10 ARMCX2 FGF9 PBX3 BCAT1 EIF5A ZBTB43 RTN4 CUL4B ARHGDIA RNMT NDN TMEM33 PDCD10 ACAD11
GH1 CLCA2 NDUFB4 MYL4 PRPF40A ARHGEF12 SART1 NAT8B GBP3 TPD52L2 CDYL MSRB3 EMCN CDK19 YKT6 LRPPRC AIF1L AKAP8 ZDHHC14 FAM43A TMEM47 NIN KCNMA1 PFKP SC5D
IKBKG PHLDA3 ABCG8 POLE2 TUBB6 GHRL KLHL24 RMND5A PAG1 EIF5B KBTBD11 SHANK3 MAT1A ZMYM3 BANP CR1L NUP98 GRIK3 DGKG PARM1 VAMP5 PLEK GGCX STX1B TGIF2
PTCH2 ARL1 ATRNL1 CSRNP2 TMEM50B PIK3C2G NAPA SHB AIG1 TSPAN2 MTF2 TNNC2 SELENOK EHMT1 MLYCD CCNDBP1 AP3M2 ASAP1 CHN1 SLC66A2 NFX1 FMO4 HEYL MXRA7 STRIP2
INHBC TAF15 LEF1 FHL2 IDH2 ECT2 EGR3 DIXDC1 NACC2 EZH2 ACAT1 NOD1 SOX5 PIAS2 CD3E SPR MPC2 NTN4 TRIM54 OAZ2 SPTBN2 HNRNPH3 ECHDC3 ROBO4 ADAMTS2
RPS6KC1 DDX3Y TSPAN12 MND1 CBLL1 AP3M1 PLXNC1 TTLL12 SLC25A24 PRKX B3GNT5 CPSF6 GFPT2 TTC39C DNER LURAP1L LYSMD2 ARID4B KIFAP3 SND1 NPY AQP4 WNT4 DUSP4 JAKMIP2
CES4A NAA11 SLC6A2 RGS16 SDC1 SLC9A1 PITPNM2 EPHA7 NGB RPL19 BUB3 SLC29A2 PGM2 SNAP29 PTPN14 SLC66A3 PCDH18 METRN RSL1D1 MOXD1 NCKAP1 ARPP21 CRLS1 OSBPL3 SLMAP
C1QTNF4 CCR9 SKI DCAF8 CUX2 COPB2 MTAP DPYS TCP11L2 PEX3 ST3GAL2 RNF144B DLGAP4 ABCB9 RCC2 GYPA SMARCD2 SMPX ITGA5 ALPL MCM7 PROM1 ALOX5AP RBL2 E2F8
PSMD13 AMOTL2 ARAP2 TLE3 PPA2 PXMP4 GABRP TAF9 MSRB1 PPP1R15B ISOC1 HERC5 DYNLL2 PITPNA SLC39A11 EIF1AX MYO7A ATP9A RPS9 PLEKHA2 ITGA6 KIFC3 AGXT2 ULK1 RUFY3
ITPK1 AGPAT4 QPRT HDHD3 PI4K2B SFPQ PIR FOXM1 KPNA2 KIF23 SLC38A2 MYCN DBI COL18A1 FGF7 RXRB BMP7 MVD GBP2 GP1BB FZD6 TLE5 SGPL1 SERINC1 SMYD3
WAS CPLX1 PEX19 EPC1 RGS4 ABL2 CMTM6 RPRM ATP6V1C1 USPL1 CCT8 SLC15A4 PTPRA DVL1 ABR BST1 RPL28 GAS2L3 FCHSD2 DAPK2 SP100 LRIG3 FAF1 ERAP1 ZFR
RCN3 PFKFB2 UPP2 GNAL SUV39H1 MOCS1 SLC25A15 TAPBP SEMA4A SEMA4D CD2AP ALG2 EEIG1 NUDC C8A THYN1 PTPN1 UBE2K TRAM1 CORO1C TFB1M AFAP1 METRNL ZCCHC2 SLC45A3
HEBP1 SPATA20 TMEM43 OTUD1 RAD17 PIP5K1B ADSS1 AKR1C2 SCARA5 MIR1224

Gene set: Immune System Diseases
Link: http://ctdbase.org/detail.go?type=disease&acc=MESH:D007154
